# ZNF525 (zinc finger protein 525)

Organism: Homo sapiens
Source: ChEA3 tissue library, hematopoietic
Content: genes co-expressed with the factor in samples of this tissue

Co-expressed genes (300):
RP4-612B15.2 RP11-118E9.1 CYB5R5 AC009120.8 RP4-738P15.4 ZNF702P CCDC185 KRT125P C5orf52 PRR23B RP4-592A1.4 RP11-180P8.5 RP11-440J4.2 RP11-204C16.4 RP11-115A15.4 OR2W4P RP11-235D19.2 RP11-173A6.2 ARSH OR2AO1P RP11-136I13.2 LINC02693 RP11-14N4.1 AL590763.5 SOCS2P2
RP11-93H10.1 C7orf33 NYAP2 PINLYP F13B RP11-321E2.2 RP11-626I20.1 PTPRB TMPRSS7 BAIAP2L1 SIGLEC27P FAM220CP PTGES3L RP11-849H4.2 RP11-548K12.1 SLC16A4 RP11-471N19.1 CCDC144CP UNC5D TACC1P1 KCNK4 PSMB11 APELA KRT222 FAR2P4
LRRC34P1 TP53TG3GP CTC-539A10.7 CYP4F62P LA16C-60G3.8 MARCHF1 RP11-149P14.1 DUXAP9 RP11-536C10.12 PNLIPP1 HAGHL NUPR1 FOXP2 SERPINA5 ARHGAP15 AC144838.2 KRT20 NBPF15 ACSM2B MORN4 CTC-444N24.9 NEXMIF COG1 TPMTP4 ZNF813
TEX13C RPS6KL1 CTD-2085J24.5 CALM1P2 EME2 GID4 ZNF320 NDUFAF6 FAAP20 CYP4F8 AL691477.1 AC156455.2 MARCKSL1P2 CASR SLC3A1 DRD5P2 GLRX AJAP1 SCGB2A1 RP11-552J9.12 KCNG4 P4HA2 SCRG1 ITK LRRN4CL
FAM153CP RPL31P49 PLEKHH1 TNR PCDHA9 TLK1P1 CADPS RPL31P7 RP11-468E2.4 AVIL EVI5L AP000797.2 P2RY6 TSPY8 FSCB RAD51D TMEM79 CCKAR COL20A1 SLC25A21 GAB3 OPA3 FAM174B GDNF AC005752.10
ST8SIA5 DDX60L CTRC KHDRBS3 RP11-18O11.2 JHY SALL4P6 RP11-341A11.3 RP11-250H24.7 TSSK2 PTGIR CFAP69 AC005086.2 AK4P4 PABPC1P8 CTD-2623N2.3 AGBL2 AC000367.1 CATSPERG PLG RPL12P38 DPY19L2P2 AC006994.1 TAFA1 OR7D2
AC025335.1 ZNF540 DOCK6 NICN1 ATP5MGP2 TFAP4 ABCA4 RPS2P52 AACS SSTR2 AP4S1 DLK2 STAP2 MGAT4EP FBXO27 RP11-613E4.5 RPL36AP35 C8orf34 DEFB105A ARRDC5 ZNF681 RP11-564A8.8 CIBAR2 PIF1 PRKCB
NT5DC1 RP11-101E5.2 FBXO48 CTC-436P18.5 FAM3A ABCC3 MYO15A SETMAR SHROOM2P1 AC005300.5 LRAT PKD1L2 SPACA6 PGAM1P5 SNTB2 MAS1 RP11-463M14.1 SOX13 AFAP1 RPL4P6 ABCC6 SLC22A11 TTPA TIGD6 TSPAN10
ZCWPW2 NR1I3 RGS3 ZNF850 RP11-560B16.5 MPV17L RP11-10O17.1 MROH7 AJUBA ZNF713 RPL36AP41 SLC5A5 CPAMD8 NBPF11 DCX UBOX5 RSPH10B CT476828.11 CT476828.22 CEP126 RP11-548K12.8 RP5-837J1.1 PFKFB1 SFXN2 ACKR2
ZNF462 LAMTOR5P1 DMWD RP13-228J13.10 RP11-34H11.3 SPMIP5 CIDECP1 RP11-1212A22.8 SACK1F AK6P2 RSPH10B2 BPIFB1 ECM1P1 TMPRSS4 ZNF233 MAPK8IP2 ZNF556 SLC6A11 AL357140.1 ST7L MAP7D2 MRS2 ABL2 FAM27E2 AC004381.8
BACE2 USP32P2 FAM9B CARF PGM3 SLC22A9 TMEM266 SMURF2 UGT1A7 HYPK ZNF969P LRRC57 NLRC3 ZBTB11 ALG11 QDPR MOGAT3 RP11-526A4.1 MRPS17P1 CTD-2278B20.1 KIR3DX1 PRDM7 KLF2P2 COLEC12 PTPN3
HSPE1P14 PRKCA CTC-398G3.1 GLB1L3 MCF2L2 ZNF625 RPL12P21 GTF2IP11 RP11-712B9.6 NXNL2 GLYATL2 SNX14 TCF23 CEP164P1 BCAS2P1 NIM1K CLRN3 GPR83 MUC15 EYS CAMK2B CPB1 FERP1 RP1-76C18.1 AC074019.2
